# mercury ion binding

Organism: Macaca mulatta
Source: Gene Ontology annotations
Aspect: molecular function
Evidence codes: IEA electronic annotation

Binding to a mercury ion (Hg2+).

Genes annotated directly (2):
- PARK7 (Parkinsonism associated deglycase): enables, IEA
- PLSCR3 (phospholipid scramblase 3): enables, IEA

Identifier: GO:0045340
Synonyms: Hg ion binding; mercury binding
Parent terms: is a transition metal ion binding
